microRNA set: succinate-CoA ligase complex (GO:0042709)
Species: Homo sapiens
Database: miEAA, GO Annotations indirect mature

microRNAs (21):
hsa-miR-6875-3p, hsa-miR-93-3p, hsa-miR-627-3p, hsa-miR-4659b-3p, hsa-miR-6887-3p, hsa-miR-122-5p, hsa-miR-4659a-3p, hsa-miR-16-5p, hsa-miR-124-3p, hsa-miR-4297, hsa-miR-6793-3p, hsa-miR-1-3p, hsa-miR-2355-5p, hsa-miR-6832-3p, hsa-miR-6756-3p, hsa-miR-92a-3p, hsa-miR-30a-5p, hsa-miR-3127-3p, hsa-miR-3679-3p, hsa-miR-6734-3p, hsa-miR-5581-5p
